Organism: Homo sapiens
Source: Enrichr library Tabula Sapiens
Set type: marker genes of a cell type
Resource: https://tabula-sapiens-portal.ds.czbiohub.org/

Genes (100):
- ACTG1 (actin gamma 1)
- B2M (beta-2-microglobulin)
- BTG1 (BTG anti-proliferation factor 1)
- CD37 (CD37 molecule)
- CD74 (CD74 molecule)
- CXCR4 (C-X-C motif chemokine receptor 4)
- EEF1A1 (eukaryotic translation elongation factor 1 alpha 1)
- EEF1B2 (eukaryotic translation elongation factor 1 beta 2)
- EIF1 (eukaryotic translation initiation factor 1)
- FAU (FAU ubiquitin like and ribosomal protein S30 fusion)
- FTH1 (ferritin heavy chain 1)
- FTL (ferritin light chain)
- H3-3B (H3.3 histone B)
- HLA-B (major histocompatibility complex, class I, B)
- HLA-DPA1 (major histocompatibility complex, class II, DP alpha 1)
- HLA-DRA (major histocompatibility complex, class II, DR alpha)
- HLA-DRB1 (major histocompatibility complex, class II, DR beta 1)
- HSP90AB1 (heat shock protein 90 alpha family class B member 1)
- JUND (JunD proto-oncogene, AP-1 transcription factor subunit)
- MT-ATP6 (mitochondrially encoded ATP synthase 6)
- MT-CO1 (mitochondrially encoded cytochrome c oxidase I)
- MT-CO2 (mitochondrially encoded cytochrome c oxidase II)
- MT-CO3 (mitochondrially encoded cytochrome c oxidase III)
- MT-CYB (mitochondrially encoded cytochrome b)
- MT-ND3 (mitochondrially encoded NADH dehydrogenase 3)
- MT-ND4 (mitochondrially encoded NADH dehydrogenase 4)
- NACA (nascent polypeptide associated complex subunit alpha)
- PTMA (prothymosin alpha)
- RACK1 (receptor for activated C kinase 1)
- RPL10A (ribosomal protein L10a)
- RPL11 (ribosomal protein L11)
- RPL12 (ribosomal protein L12)
- RPL13A (ribosomal protein L13a)
- RPL14 (ribosomal protein L14)
- RPL15 (ribosomal protein L15)
- RPL18 (ribosomal protein L18)
- RPL18A (ribosomal protein L18a)
- RPL19 (ribosomal protein L19)
- RPL21 (ribosomal protein L21)
- RPL22 (ribosomal protein L22)
- RPL23A (ribosomal protein L23a)
- RPL26 (ribosomal protein L26)
- RPL27 (ribosomal protein L27)
- RPL27A (ribosomal protein L27a)
- RPL28 (ribosomal protein L28)
- RPL29 (ribosomal protein L29)
- RPL3 (ribosomal protein L3)
- RPL30 (ribosomal protein L30)
- RPL32 (ribosomal protein L32)
- RPL34 (ribosomal protein L34)
- RPL35 (ribosomal protein L35)
- RPL35A (ribosomal protein L35a)
- RPL36 (ribosomal protein L36)
- RPL37 (ribosomal protein L37)
- RPL37A (ribosomal protein L37a)
- RPL38 (ribosomal protein L38)
- RPL39 (ribosomal protein L39)
- RPL4 (ribosomal protein L4)
- RPL41 (ribosomal protein L41)
- RPL5 (ribosomal protein L5)
- RPL6 (ribosomal protein L6)
- RPL7 (ribosomal protein L7)
- RPL7A (ribosomal protein L7a)
- RPL8 (ribosomal protein L8)
- RPL9 (ribosomal protein L9)
- RPLP0 (ribosomal protein lateral stalk subunit P0)
- RPLP1 (ribosomal protein lateral stalk subunit P1)
- RPLP2 (ribosomal protein lateral stalk subunit P2)
- RPS10 (ribosomal protein S10)
- RPS11 (ribosomal protein S11)
- RPS13 (ribosomal protein S13)
- RPS14 (ribosomal protein S14)
- RPS15 (ribosomal protein S15)
- RPS15A (ribosomal protein S15a)
- RPS16 (ribosomal protein S16)
- RPS18 (ribosomal protein S18)
- RPS19 (ribosomal protein S19)
- RPS2 (ribosomal protein S2)
- RPS20 (ribosomal protein S20)
- RPS21 (ribosomal protein S21)
- RPS23 (ribosomal protein S23)
- RPS24 (ribosomal protein S24)
- RPS25 (ribosomal protein S25)
- RPS27 (ribosomal protein S27)
- RPS27A (ribosomal protein S27a)
- RPS28 (ribosomal protein S28)
- RPS29 (ribosomal protein S29)
- RPS3 (ribosomal protein S3)
- RPS3A (ribosomal protein S3A)
- RPS4X (ribosomal protein S4 X-linked)
- RPS5 (ribosomal protein S5)
- RPS6 (ribosomal protein S6)
- RPS7 (ribosomal protein S7)
- RPS8 (ribosomal protein S8)
- RPS9 (ribosomal protein S9)
- RPSA (ribosomal protein SA)
- TMSB10 (thymosin beta 10)
- TMSB4X (thymosin beta 4 X-linked)
- TPT1 (tumor protein, translationally-controlled 1)
- UBA52 (ubiquitin A-52 residue ribosomal protein fusion product 1)

Gene set: Trachea-b Cell
